negative regulation of cell cycle switching, mitotic to meiotic cell cycle
Candida dubliniensis CD36, Gene Ontology annotations

Any process that stops, prevents, or reduces the frequency, rate, or extent of mitotic to meiotic cell cycle switching, the process in which a cell switches cell cycle mode from mitotic to meiotic division.

Identifier: GO:0110045
Parent terms: is a negative regulation of cell cycle process; is a positive regulation of mitotic cell cycle; is a regulation of cell cycle switching, mitotic to meiotic cell cycle
Regulates: negatively regulates cell cycle switching, mitotic to meiotic cell cycle
Aspect: biological process
Evidence codes: IEA electronic annotation

Genes annotated directly (2):
- CDC28 (cyclin-dependent serine/threonine-protein kinase): acts upstream of or within, IEA
- TOR1 (phosphatidylinositol kinase-related protein kinase): acts upstream of or within, IEA
